developmental and epileptic encephalopathy 86
Danio rerio, Alliance of Genome Resources disease annotations

A developmental and epileptic encephalopathy characterized by severe and persistent seizures associated with EEG abnormalities beginning in the first few months of life, global developmental delay, severe motor deficits, dystonic movements, and dysmorphic facial features that has material basis in homozygous or compound heterozygous mutation in the DALRD2 gene on chromosome 3p21.31.

Identifier: DOID:0112220
Synonyms: DEE86; early infantile epileptic encephalopathy 86; EIEE86
Parent terms: is a early infantile epileptic encephalopathy; is a autosomal recessive disease; is a developmental and epileptic encephalopathy
Evidence codes: IEA electronic annotation

Associated genes (1):
- dalrd3 (DALR anticodon binding domain containing 3): implicated via orthology, IEA based on DALRD3 (Hsa)
